Organism: Homo sapiens
Source: DoRothEA
Confidence scale: A (highest, curated) to E (lowest, predicted from motifs or co-expression)

Confidence C, negative mode of regulation (56):
FAM131A, MGRN1, MED15, PDZRN3, GATAD2A, PDXK, TPRG1, SLC16A3, ECE1, NCOR2, SYMPK, TMEM127, EVL, MIDEAS, BCR, AP3D1, PLEC, ADGRV1, RARA, POR, TLE3, VGLL4, ELL, CAST, RAPGEF1,
SH3BP2, CSNK1D, ACIN1, KDM6B, LRRFIP1, GREB1, COBL, FOXK2, GSN, RFX2, PFKFB3, KDM4B, CMIP, AGAP3, NGLY1, PRRC2B, BCL9L, NET1, PPP2R2C, CABLES1, RAB40C, PRKAG2, ANKRD11, SKI, MARK2,
MYH9, EPN2, MAFK, RAI1, RGS3, ZNF395

Transcription factor: MNT (MAX network transcriptional repressor)
